# branching involved in pancreas morphogenesis (GO:0061114)

Organism: Mus musculus
Source: miEAA, GO Annotations indirect mature

microRNAs (2):
mmu-miR-124-3p, mmu-miR-181a-5p
